# MOTEXAFIN GADOLINIUM

Organism: Homo sapiens
Source: Harmonizome dataset DGIdb Drug Targets 2026
Set type: drug
Association: protein-drug associations by data aggregation and curation
Measurement: association by data aggregation

A metallotexaphyrin that has formula C52H72GdN5O14. (Chemical Entities of Biological Interest Ontology, CHEBI_50161)

Genes (7):
TXNRD3, PRDX5, TXNRD2, TXNRD1, RRM2B, RRM2, RRM1

Link: https://dgidb.org/results?searchType=drug&searchTerms=MOTEXAFIN GADOLINIUM
